Organism: Mus musculus
Source: CellMarker 2.0
Tissue: Bone
Condition: normal

Marker genes (6):
- Acan (aggrecan): experiment (PMID 34260921, 34407400)
- Col2a1 (collagen, type II, alpha 1): experiment (PMID 34407400)
- Scrg1 (scrapie responsive gene 1): experiment (PMID 34260921)
- Sox5 (SRY (sex determining region Y)-box 5): experiment (PMID 34407400)
- Sox6 (SRY (sex determining region Y)-box 6): experiment (PMID 34407400)
- Sox9 (SRY (sex determining region Y)-box 9): experiment (PMID 34407400)

Cell type: Chondrocyte, Bone
Cell Ontology: CL:0000138
Papers: Regional specialization and fate specification of bone stromal cells in skeletal development. Cell reports 2021 (PMID 34260921) | Gli5 progenitors mediate bone anabolic function of teriparatide via Hh and Igf signaling +. Cell reports 2021 (PMID 34407400)
